Organism: Homo sapiens
Source: GTRD 20.06 (part 3 of 6)
Method: at least one ChIP-seq meta-cluster of the factor in the promoter, -1000 to +100 bp from the transcription start site

Bound genes, continued:
ENSG00000243981, ENSG00000243995, ENSG00000244036, ENSG00000244039, ENSG00000244061, ENSG00000244153, ENSG00000244167, ENSG00000244193, ENSG00000244247, ENSG00000244301, ENSG00000244361, ENSG00000244490, ENSG00000244510, ENSG00000244513, ENSG00000244560, ENSG00000244573, ENSG00000244619, ENSG00000244627, ENSG00000244649, ENSG00000244879, ENSG00000245059, ENSG00000245281, ENSG00000245322, ENSG00000245330, ENSG00000245526,
ENSG00000245552, ENSG00000245750, ENSG00000245904, ENSG00000245910, ENSG00000246250, ENSG00000246451, ENSG00000246560, ENSG00000246627, ENSG00000246889, ENSG00000246898, ENSG00000247049, ENSG00000247199, ENSG00000247317, ENSG00000247324, ENSG00000247735, ENSG00000248015, ENSG00000248092, ENSG00000248101, ENSG00000248121, ENSG00000248161, ENSG00000248208, ENSG00000248275, ENSG00000248288, ENSG00000248347, ENSG00000248351,
ENSG00000248374, ENSG00000248406, ENSG00000248459, ENSG00000248503, ENSG00000248571, ENSG00000248574, ENSG00000248626, ENSG00000248740, ENSG00000248751, ENSG00000248775, ENSG00000248807, ENSG00000248846, ENSG00000248911, ENSG00000248925, ENSG00000248993, ENSG00000248996, ENSG00000249006, ENSG00000249014, ENSG00000249069, ENSG00000249096, ENSG00000249141, ENSG00000249189, ENSG00000249240, ENSG00000249249, ENSG00000249257,
ENSG00000249290, ENSG00000249307, ENSG00000249423, ENSG00000249494, ENSG00000249495, ENSG00000249519, ENSG00000249520, ENSG00000249539, ENSG00000249540, ENSG00000249545, ENSG00000249673, ENSG00000249679, ENSG00000249738, ENSG00000249786, ENSG00000249790, ENSG00000249808, ENSG00000249852, ENSG00000249876, ENSG00000249881, ENSG00000249888, ENSG00000249898, ENSG00000250049, ENSG00000250061, ENSG00000250068, ENSG00000250103,
ENSG00000250222, ENSG00000250264, ENSG00000250299, ENSG00000250315, ENSG00000250325, ENSG00000250330, ENSG00000250341, ENSG00000250400, ENSG00000250516, ENSG00000250519, ENSG00000250522, ENSG00000250529, ENSG00000250564, ENSG00000250634, ENSG00000250640, ENSG00000250725, ENSG00000250727, ENSG00000250731, ENSG00000250740, ENSG00000250753, ENSG00000250756, ENSG00000250770, ENSG00000250778, ENSG00000250910, ENSG00000250914,
ENSG00000250938, ENSG00000250968, ENSG00000250986, ENSG00000251131, ENSG00000251161, ENSG00000251162, ENSG00000251196, ENSG00000251298, ENSG00000251301, ENSG00000251345, ENSG00000251357, ENSG00000251439, ENSG00000251445, ENSG00000251450, ENSG00000251482, ENSG00000251537, ENSG00000251593, ENSG00000251638, ENSG00000251666, ENSG00000252045, ENSG00000252139, ENSG00000252204, ENSG00000252211, ENSG00000252352, ENSG00000252410,
ENSG00000252461, ENSG00000253086, ENSG00000253111, ENSG00000253125, ENSG00000253126, ENSG00000253158, ENSG00000253172, ENSG00000253180, ENSG00000253195, ENSG00000253258, ENSG00000253261, ENSG00000253299, ENSG00000253320, ENSG00000253348, ENSG00000253379, ENSG00000253390, ENSG00000253395, ENSG00000253413, ENSG00000253445, ENSG00000253456, ENSG00000253535, ENSG00000253546, ENSG00000253549, ENSG00000253582, ENSG00000253603,
ENSG00000253618, ENSG00000253633, ENSG00000253654, ENSG00000253666, ENSG00000253669, ENSG00000253695, ENSG00000253720, ENSG00000253772, ENSG00000253779, ENSG00000253817, ENSG00000253823, ENSG00000253852, ENSG00000253865, ENSG00000253879, ENSG00000253889, ENSG00000253894, ENSG00000253919, ENSG00000253924, ENSG00000253945, ENSG00000253954, ENSG00000253959, ENSG00000253961, ENSG00000253981, ENSG00000253991, ENSG00000253999,
ENSG00000254010, ENSG00000254023, ENSG00000254027, ENSG00000254037, ENSG00000254042, ENSG00000254079, ENSG00000254091, ENSG00000254197, ENSG00000254223, ENSG00000254233, ENSG00000254240, ENSG00000254279, ENSG00000254286, ENSG00000254308, ENSG00000254328, ENSG00000254333, ENSG00000254336, ENSG00000254363, ENSG00000254536, ENSG00000254537, ENSG00000254572, ENSG00000254673, ENSG00000254678, ENSG00000254687, ENSG00000254699,
ENSG00000254702, ENSG00000254706, ENSG00000254732, ENSG00000254762, ENSG00000254774, ENSG00000254779, ENSG00000254780, ENSG00000254799, ENSG00000254854, ENSG00000254855, ENSG00000254860, ENSG00000254887, ENSG00000254929, ENSG00000254979, ENSG00000255000, ENSG00000255054, ENSG00000255057, ENSG00000255073, ENSG00000255085, ENSG00000255093, ENSG00000255104, ENSG00000255121, ENSG00000255144, ENSG00000255174, ENSG00000255182,
ENSG00000255198, ENSG00000255234, ENSG00000255254, ENSG00000255292, ENSG00000255318, ENSG00000255329, ENSG00000255427, ENSG00000255432, ENSG00000255439, ENSG00000255471, ENSG00000255507, ENSG00000255508, ENSG00000255513, ENSG00000255517, ENSG00000255518, ENSG00000255535, ENSG00000255568, ENSG00000255585, ENSG00000255641, ENSG00000255663, ENSG00000255669, ENSG00000255726, ENSG00000255760, ENSG00000255790, ENSG00000255819,
ENSG00000255835, ENSG00000255892, ENSG00000255921, ENSG00000255966, ENSG00000255968, ENSG00000255972, ENSG00000255977, ENSG00000255992, ENSG00000256007, ENSG00000256028, ENSG00000256030, ENSG00000256073, ENSG00000256098, ENSG00000256155, ENSG00000256164, ENSG00000256171, ENSG00000256196, ENSG00000256206, ENSG00000256262, ENSG00000256351, ENSG00000256371, ENSG00000256377, ENSG00000256407, ENSG00000256500, ENSG00000256514,
ENSG00000256552, ENSG00000256566, ENSG00000256591, ENSG00000256594, ENSG00000256632, ENSG00000256640, ENSG00000256646, ENSG00000256661, ENSG00000256725, ENSG00000256803, ENSG00000256810, ENSG00000256825, ENSG00000256851, ENSG00000256861, ENSG00000256948, ENSG00000256950, ENSG00000256966, ENSG00000256969, ENSG00000256984, ENSG00000257037, ENSG00000257052, ENSG00000257078, ENSG00000257129, ENSG00000257135, ENSG00000257139,
ENSG00000257155, ENSG00000257169, ENSG00000257221, ENSG00000257252, ENSG00000257303, ENSG00000257327, ENSG00000257390, ENSG00000257403, ENSG00000257411, ENSG00000257433, ENSG00000257488, ENSG00000257489, ENSG00000257570, ENSG00000257622, ENSG00000257624, ENSG00000257718, ENSG00000257808, ENSG00000257830, ENSG00000257844, ENSG00000257896, ENSG00000257920, ENSG00000257921, ENSG00000257951, ENSG00000257953, ENSG00000257989,
ENSG00000257991, ENSG00000258017, ENSG00000258072, ENSG00000258082, ENSG00000258086, ENSG00000258101, ENSG00000258104, ENSG00000258168, ENSG00000258186, ENSG00000258230, ENSG00000258253, ENSG00000258256, ENSG00000258273, ENSG00000258278, ENSG00000258311, ENSG00000258325, ENSG00000258357, ENSG00000258373, ENSG00000258387, ENSG00000258404, ENSG00000258425, ENSG00000258465, ENSG00000258511, ENSG00000258529, ENSG00000258535,
ENSG00000258539, ENSG00000258552, ENSG00000258569, ENSG00000258592, ENSG00000258595, ENSG00000258599, ENSG00000258611, ENSG00000258620, ENSG00000258623, ENSG00000258633, ENSG00000258658, ENSG00000258665, ENSG00000258666, ENSG00000258668, ENSG00000258674, ENSG00000258677, ENSG00000258691, ENSG00000258704, ENSG00000258728, ENSG00000258740, ENSG00000258752, ENSG00000258790, ENSG00000258805, ENSG00000258806, ENSG00000258876,
ENSG00000258881, ENSG00000258886, ENSG00000258887, ENSG00000258924, ENSG00000258957, ENSG00000258959, ENSG00000258999, ENSG00000259003, ENSG00000259010, ENSG00000259059, ENSG00000259066, ENSG00000259084, ENSG00000259088, ENSG00000259115, ENSG00000259121, ENSG00000259161, ENSG00000259162, ENSG00000259164, ENSG00000259171, ENSG00000259221, ENSG00000259229, ENSG00000259236, ENSG00000259241, ENSG00000259242, ENSG00000259251,
ENSG00000259258, ENSG00000259265, ENSG00000259275, ENSG00000259285, ENSG00000259317, ENSG00000259347, ENSG00000259348, ENSG00000259354, ENSG00000259356, ENSG00000259370, ENSG00000259372, ENSG00000259375, ENSG00000259404, ENSG00000259413, ENSG00000259416, ENSG00000259425, ENSG00000259466, ENSG00000259467, ENSG00000259489, ENSG00000259522, ENSG00000259569, ENSG00000259570, ENSG00000259577, ENSG00000259580, ENSG00000259581,
ENSG00000259609, ENSG00000259615, ENSG00000259632, ENSG00000259635, ENSG00000259641, ENSG00000259650, ENSG00000259655, ENSG00000259709, ENSG00000259750, ENSG00000259784, ENSG00000259786, ENSG00000259799, ENSG00000259827, ENSG00000259839, ENSG00000259843, ENSG00000259867, ENSG00000259929, ENSG00000259931, ENSG00000259943, ENSG00000260000, ENSG00000260005, ENSG00000260007, ENSG00000260018, ENSG00000260101, ENSG00000260103,
ENSG00000260104, ENSG00000260109, ENSG00000260170, ENSG00000260186, ENSG00000260213, ENSG00000260233, ENSG00000260249, ENSG00000260274, ENSG00000260285, ENSG00000260342, ENSG00000260345, ENSG00000260375, ENSG00000260404, ENSG00000260410, ENSG00000260413, ENSG00000260441, ENSG00000260443, ENSG00000260475, ENSG00000260479, ENSG00000260493, ENSG00000260498, ENSG00000260519, ENSG00000260526, ENSG00000260537, ENSG00000260549,
ENSG00000260572, ENSG00000260624, ENSG00000260643, ENSG00000260657, ENSG00000260669, ENSG00000260678, ENSG00000260702, ENSG00000260729, ENSG00000260803, ENSG00000260828, ENSG00000260861, ENSG00000260870, ENSG00000260874, ENSG00000260910, ENSG00000260923, ENSG00000260927, ENSG00000260944, ENSG00000260971, ENSG00000260990, ENSG00000260991, ENSG00000261029, ENSG00000261067, ENSG00000261071, ENSG00000261094, ENSG00000261202,
ENSG00000261226, ENSG00000261242, ENSG00000261303, ENSG00000261416, ENSG00000261423, ENSG00000261442, ENSG00000261458, ENSG00000261459, ENSG00000261471, ENSG00000261485, ENSG00000261487, ENSG00000261514, ENSG00000261553, ENSG00000261575, ENSG00000261582, ENSG00000261595, ENSG00000261612, ENSG00000261717, ENSG00000261776, ENSG00000261793, ENSG00000261810, ENSG00000261832, ENSG00000261884, ENSG00000261886, ENSG00000262001,
ENSG00000262099, ENSG00000262141, ENSG00000262304, ENSG00000262445, ENSG00000262471, ENSG00000262481, ENSG00000262560, ENSG00000262587, ENSG00000262633, ENSG00000262636, ENSG00000262651, ENSG00000262660, ENSG00000262691, ENSG00000262703, ENSG00000262728, ENSG00000262810, ENSG00000262818, ENSG00000262831, ENSG00000262855, ENSG00000262879, ENSG00000262920, ENSG00000263020, ENSG00000263063, ENSG00000263125, ENSG00000263179,
ENSG00000263212, ENSG00000263307, ENSG00000263343, ENSG00000263370, ENSG00000263604, ENSG00000263729, ENSG00000263748, ENSG00000263749, ENSG00000263781, ENSG00000263787, ENSG00000263809, ENSG00000263862, ENSG00000263884, ENSG00000263917, ENSG00000264031, ENSG00000264040, ENSG00000264070, ENSG00000264174, ENSG00000264187, ENSG00000264289, ENSG00000264300, ENSG00000264488, ENSG00000264527, ENSG00000264538, ENSG00000264545,
ENSG00000264772, ENSG00000264860, ENSG00000264914, ENSG00000264920, ENSG00000265031, ENSG00000265041, ENSG00000265061, ENSG00000265168, ENSG00000265179, ENSG00000265313, ENSG00000265342, ENSG00000265401, ENSG00000265421, ENSG00000265451, ENSG00000265460, ENSG00000265794, ENSG00000265798, ENSG00000265818, ENSG00000265853, ENSG00000266009, ENSG00000266036, ENSG00000266101, ENSG00000266155, ENSG00000266236, ENSG00000266256,
ENSG00000266282, ENSG00000266302, ENSG00000266445, ENSG00000266537, ENSG00000266575, ENSG00000266718, ENSG00000266899, ENSG00000266950, ENSG00000266955, ENSG00000266960, ENSG00000267001, ENSG00000267059, ENSG00000267099, ENSG00000267110, ENSG00000267121, ENSG00000267125, ENSG00000267140, ENSG00000267142, ENSG00000267146, ENSG00000267149, ENSG00000267154, ENSG00000267174, ENSG00000267187, ENSG00000267228, ENSG00000267239,
ENSG00000267261, ENSG00000267264, ENSG00000267265, ENSG00000267278, ENSG00000267287, ENSG00000267292, ENSG00000267303, ENSG00000267312, ENSG00000267314, ENSG00000267321, ENSG00000267322, ENSG00000267333, ENSG00000267334, ENSG00000267335, ENSG00000267360, ENSG00000267375, ENSG00000267398, ENSG00000267415, ENSG00000267416, ENSG00000267422, ENSG00000267426, ENSG00000267432, ENSG00000267452, ENSG00000267456, ENSG00000267475,
ENSG00000267506, ENSG00000267519, ENSG00000267530, ENSG00000267532, ENSG00000267558, ENSG00000267582, ENSG00000267583, ENSG00000267591, ENSG00000267611, ENSG00000267647, ENSG00000267653, ENSG00000267654, ENSG00000267662, ENSG00000267696, ENSG00000267699, ENSG00000267706, ENSG00000267717, ENSG00000267736, ENSG00000267737, ENSG00000267740, ENSG00000267741, ENSG00000267750, ENSG00000267751, ENSG00000267852, ENSG00000267858,
ENSG00000267874, ENSG00000267980, ENSG00000267986, ENSG00000267990, ENSG00000268088, ENSG00000268149, ENSG00000268153, ENSG00000268173, ENSG00000268205, ENSG00000268230, ENSG00000268267, ENSG00000268278, ENSG00000268326, ENSG00000268336, ENSG00000268364, ENSG00000268400, ENSG00000268401, ENSG00000268543, ENSG00000268575, ENSG00000268643, ENSG00000268731, ENSG00000268742, ENSG00000268744, ENSG00000268750, ENSG00000268751,
ENSG00000268790, ENSG00000268804, ENSG00000268847, ENSG00000268858, ENSG00000268870, ENSG00000268889, ENSG00000268892, ENSG00000268975, ENSG00000268983, ENSG00000269014, ENSG00000269019, ENSG00000269032, ENSG00000269037, ENSG00000269054, ENSG00000269095, ENSG00000269110, ENSG00000269139, ENSG00000269145, ENSG00000269148, ENSG00000269179, ENSG00000269243, ENSG00000269388, ENSG00000269403, ENSG00000269476, ENSG00000269505,
ENSG00000269514, ENSG00000269533, ENSG00000269549, ENSG00000269622, ENSG00000269646, ENSG00000269681, ENSG00000269711, ENSG00000269737, ENSG00000269741, ENSG00000269811, ENSG00000269859, ENSG00000269896, ENSG00000269939, ENSG00000269945, ENSG00000269954, ENSG00000269961, ENSG00000269968, ENSG00000270024, ENSG00000270084, ENSG00000270149, ENSG00000270160, ENSG00000270177, ENSG00000270252, ENSG00000270269, ENSG00000270281,
ENSG00000270282, ENSG00000270299, ENSG00000270316, ENSG00000270322, ENSG00000270332, ENSG00000270342, ENSG00000270344, ENSG00000270371, ENSG00000270412, ENSG00000270427, ENSG00000270433, ENSG00000270435, ENSG00000270488, ENSG00000270495, ENSG00000270558, ENSG00000270587, ENSG00000270598, ENSG00000270604, ENSG00000270655, ENSG00000270673, ENSG00000270726, ENSG00000270761, ENSG00000270766, ENSG00000270775, ENSG00000270802,
ENSG00000270814, ENSG00000270842, ENSG00000270865, ENSG00000270916, ENSG00000270954, ENSG00000270957, ENSG00000270982, ENSG00000270993, ENSG00000271002, ENSG00000271040, ENSG00000271075, ENSG00000271099, ENSG00000271119, ENSG00000271137, ENSG00000271138, ENSG00000271200, ENSG00000271215, ENSG00000271220, ENSG00000271361, ENSG00000271377, ENSG00000271380, ENSG00000271418, ENSG00000271428, ENSG00000271437, ENSG00000271455,
ENSG00000271484, ENSG00000271495, ENSG00000271509, ENSG00000271537, ENSG00000271538, ENSG00000271569, ENSG00000271573, ENSG00000271586, ENSG00000271680, ENSG00000271698, ENSG00000271714, ENSG00000271727, ENSG00000271741, ENSG00000271784, ENSG00000271849, ENSG00000271855, ENSG00000271857, ENSG00000271888, ENSG00000271918, ENSG00000271938, ENSG00000271943, ENSG00000271949, ENSG00000271959, ENSG00000271980, ENSG00000271991,
ENSG00000272053, ENSG00000272081, ENSG00000272086, ENSG00000272162, ENSG00000272172, ENSG00000272259, ENSG00000272269, ENSG00000272282, ENSG00000272346, ENSG00000272410, ENSG00000272476, ENSG00000272502, ENSG00000272524, ENSG00000272556, ENSG00000272562, ENSG00000272617, ENSG00000272645, ENSG00000272657, ENSG00000272662, ENSG00000272663, ENSG00000272677, ENSG00000272679, ENSG00000272694, ENSG00000272714, ENSG00000272721,
ENSG00000272741, ENSG00000272752, ENSG00000272772, ENSG00000272822, ENSG00000272834, ENSG00000272853, ENSG00000272869, ENSG00000272888, ENSG00000272916, ENSG00000272921, ENSG00000272931, ENSG00000272933, ENSG00000272967, ENSG00000272969, ENSG00000272994, ENSG00000273004, ENSG00000273015, ENSG00000273047, ENSG00000273062, ENSG00000273066, ENSG00000273084, ENSG00000273137, ENSG00000273154, ENSG00000273155, ENSG00000273189,
ENSG00000273217, ENSG00000273252, ENSG00000273257, ENSG00000273272, ENSG00000273291, ENSG00000273297, ENSG00000273341, ENSG00000273398, ENSG00000273432, ENSG00000273472, ENSG00000273512, ENSG00000273537, ENSG00000273618, ENSG00000273654, ENSG00000273674, ENSG00000273812, ENSG00000273872, ENSG00000273885, ENSG00000273998, ENSG00000274020, ENSG00000274059, ENSG00000274075, ENSG00000274086, ENSG00000274114, ENSG00000274154,
ENSG00000274170, ENSG00000274214, ENSG00000274225, ENSG00000274272, ENSG00000274293, ENSG00000274322, ENSG00000274420, ENSG00000274430, ENSG00000274468, ENSG00000274605, ENSG00000274693, ENSG00000274760, ENSG00000274836, ENSG00000274874, ENSG00000274922, ENSG00000274934, ENSG00000275033, ENSG00000275146, ENSG00000275198, ENSG00000275372, ENSG00000275386, ENSG00000275395, ENSG00000275406, ENSG00000275503, ENSG00000275609,
ENSG00000275645, ENSG00000275656, ENSG00000275666, ENSG00000275674, ENSG00000275693, ENSG00000275756, ENSG00000275772, ENSG00000275919, ENSG00000275929, ENSG00000275944, ENSG00000275945, ENSG00000276015, ENSG00000276089, ENSG00000276109, ENSG00000276116, ENSG00000276208, ENSG00000276302, ENSG00000276528, ENSG00000276570, ENSG00000276673, ENSG00000276685, ENSG00000276706, ENSG00000276718, ENSG00000276758, ENSG00000276784,
ENSG00000276805, ENSG00000276958, ENSG00000276960, ENSG00000277099, ENSG00000277103, ENSG00000277108, ENSG00000277192, ENSG00000277269, ENSG00000277324, ENSG00000277327, ENSG00000277357, ENSG00000277427, ENSG00000277444, ENSG00000277460, ENSG00000277469, ENSG00000277496, ENSG00000277524, ENSG00000277576, ENSG00000277602, ENSG00000277715, ENSG00000277755, ENSG00000277764, ENSG00000277830, ENSG00000277971, ENSG00000278013,
ENSG00000278041, ENSG00000278050, ENSG00000278055, ENSG00000278144, ENSG00000278180, ENSG00000278181, ENSG00000278215, ENSG00000278217, ENSG00000278337, ENSG00000278400, ENSG00000278408, ENSG00000278428, ENSG00000278454, ENSG00000278513, ENSG00000278678, ENSG00000278708, ENSG00000278736, ENSG00000278773, ENSG00000278778, ENSG00000278842, ENSG00000278863, ENSG00000278865, ENSG00000278896, ENSG00000278918, ENSG00000278945,
ENSG00000278952, ENSG00000278973, ENSG00000278991, ENSG00000278993, ENSG00000278995, ENSG00000278998, ENSG00000279007, ENSG00000279019, ENSG00000279021, ENSG00000279026, ENSG00000279035, ENSG00000279040, ENSG00000279043, ENSG00000279093, ENSG00000279104, ENSG00000279121, ENSG00000279122, ENSG00000279128, ENSG00000279136, ENSG00000279140, ENSG00000279144, ENSG00000279155, ENSG00000279160, ENSG00000279161, ENSG00000279164,
ENSG00000279174, ENSG00000279176, ENSG00000279184, ENSG00000279196, ENSG00000279199, ENSG00000279204, ENSG00000279205, ENSG00000279218, ENSG00000279227, ENSG00000279243, ENSG00000279255, ENSG00000279257, ENSG00000279259, ENSG00000279265, ENSG00000279281, ENSG00000279283, ENSG00000279294, ENSG00000279300, ENSG00000279306, ENSG00000279329, ENSG00000279333, ENSG00000279336, ENSG00000279348, ENSG00000279349, ENSG00000279354,
ENSG00000279364, ENSG00000279372, ENSG00000279393, ENSG00000279396, ENSG00000279407, ENSG00000279412, ENSG00000279414, ENSG00000279420, ENSG00000279422, ENSG00000279430, ENSG00000279433, ENSG00000279441, ENSG00000279443, ENSG00000279450, ENSG00000279459, ENSG00000279462, ENSG00000279476, ENSG00000279482, ENSG00000279502, ENSG00000279505, ENSG00000279509, ENSG00000279530, ENSG00000279538, ENSG00000279539, ENSG00000279581,
ENSG00000279584, ENSG00000279586, ENSG00000279588, ENSG00000279601, ENSG00000279602, ENSG00000279604, ENSG00000279605, ENSG00000279613, ENSG00000279619, ENSG00000279620, ENSG00000279625, ENSG00000279629, ENSG00000279641, ENSG00000279650, ENSG00000279672, ENSG00000279681, ENSG00000279689, ENSG00000279691, ENSG00000279692, ENSG00000279693, ENSG00000279699, ENSG00000279703, ENSG00000279704, ENSG00000279705, ENSG00000279708,
ENSG00000279713, ENSG00000279742, ENSG00000279747, ENSG00000279748, ENSG00000279753, ENSG00000279772, ENSG00000279774, ENSG00000279775, ENSG00000279781, ENSG00000279790, ENSG00000279803, ENSG00000279821, ENSG00000279833, ENSG00000279840, ENSG00000279841, ENSG00000279845, ENSG00000279865, ENSG00000279883, ENSG00000279886, ENSG00000279901, ENSG00000279907, ENSG00000279908, ENSG00000279930, ENSG00000279933, ENSG00000279935,
ENSG00000279957, ENSG00000279971, ENSG00000279976, ENSG00000279979, ENSG00000279982, ENSG00000280014, ENSG00000280017, ENSG00000280028, ENSG00000280033, ENSG00000280035, ENSG00000280041, ENSG00000280054, ENSG00000280063, ENSG00000280069, ENSG00000280073, ENSG00000280106, ENSG00000280110, ENSG00000280121, ENSG00000280122, ENSG00000280129, ENSG00000280131, ENSG00000280137, ENSG00000280138, ENSG00000280154, ENSG00000280155,
ENSG00000280160, ENSG00000280161, ENSG00000280163, ENSG00000280166, ENSG00000280177, ENSG00000280178, ENSG00000280194, ENSG00000280205, ENSG00000280229, ENSG00000280276, ENSG00000280277, ENSG00000280299, ENSG00000280300, ENSG00000280302, ENSG00000280304, ENSG00000280311, ENSG00000280321, ENSG00000280325, ENSG00000280326, ENSG00000280331, ENSG00000280351, ENSG00000280355, ENSG00000280364, ENSG00000280365, ENSG00000280400,
ENSG00000280412, ENSG00000280419, ENSG00000280420, ENSG00000280426, ENSG00000280440, ENSG00000280444, ENSG00000280446, ENSG00000280494, ENSG00000280530, ENSG00000280571, ENSG00000280575, ENSG00000280607, ENSG00000280671, ENSG00000280675, ENSG00000280717, ENSG00000280734, ENSG00000280850, ENSG00000280890, ENSG00000280893, ENSG00000280968, ENSG00000280987, ENSG00000280991, ENSG00000281010, ENSG00000281039, ENSG00000281126,
ENSG00000281162, ENSG00000281205, ENSG00000281311, ENSG00000281348, ENSG00000281501, ENSG00000281635, ENSG00000281676, ENSG00000281760, ENSG00000281808, ENSG00000281938, ENSG00000282206, ENSG00000282527, ENSG00000282682, ENSG00000282718, ENSG00000282827, ENSG00000282996, ENSG00000283000, ENSG00000283040, ENSG00000283130, ENSG00000283138, ENSG00000283141, ENSG00000283142, ENSG00000283162, ENSG00000283208, ENSG00000283224,
ENSG00000283228, ENSG00000283251, ENSG00000283256, ENSG00000283270, ENSG00000283299, ENSG00000283332, ENSG00000283352, ENSG00000283355, ENSG00000283393, ENSG00000283411, ENSG00000283460, ENSG00000283467, ENSG00000283511, ENSG00000283515, ENSG00000283533, ENSG00000283563, ENSG00000283580, ENSG00000283587, ENSG00000283620, ENSG00000283635, ENSG00000283675, ENTPD1-AS1, ENTPD3-AS1, ENTPD4, ENTPD5,
ENTPD6, ENTPD7, ENTPD8, ENTR1, ENTREP1, ENTREP2, ENTREP3, ENY2, EOGT, EOLA1, EOLA1-DT, EOLA2-DT, EOMES, EP300, EP400, EP400P1, EPAS1, EPB41, EPB41L1, EPB41L3, EPB41L4B, EPC1, EPC1-AS1, EPC2, EPCAM,
EPCIP-AS1, EPDR1, EPHA1, EPHA2, EPHB1, EPHB3, EPHB4, EPHB6, EPHX1, EPHX3, EPM2A, EPN1, EPN2, EPN2-AS1, EPN3, EPOP, EPOR, EPRS1, EPS15, EPS15L1, EPS8, EPS8L1, EPS8L2, EPSTI1, EPX,
ERAL1, ERBB2, ERBB3, ERBB4, ERBIN, ERC1, ERC2, ERCC1, ERCC2, ERCC3, ERCC4, ERCC5, ERCC6, ERF, ERG, ERGIC1, ERH, ERI1, ERI2, ERI3, ERICH1, ERICH3, ERICH6, ERLEC1, ERLIN1,
ERLIN2, ERLN, ERMARD, ERMN, ERMP1, ERN1, ERN2, ERO1B, ERP29, ERVK3-1, ERVW-1, ESAM, ESAM-AS1, ESCO1, ESCO2, ESF1, ESPL1, ESPN, ESPNL, ESR2, ESRG, ESRP1, ESRP2, ESRRB, ESS2,
ESYT1, ESYT2, ESYT3, ETF1, ETFA, ETFBKMT, ETFRF1, ETNK1, ETNK1-DT, ETNK2, ETS2, ETV1, ETV2, ETV3, ETV3L, ETV4, ETV5, ETV6, EVC2, EVI2A, EVI5, EVI5L, EVL, EVPL, EVPLL,
EVX1, EVX1-AS, EWSAT1, EWSR1, EXD1, EXD2, EXD3, EXOC1, EXOC2, EXOC3, EXOC3L4, EXOC4, EXOC5, EXOC6, EXOC6B, EXOC7, EXOSC1, EXOSC10, EXOSC2, EXOSC3, EXOSC5, EXOSC6, EXOSC8, EXPH5, EXT2,
EXTL1, EXTL3, EXTL3-AS1, EYA1, EYA2, EYA3, EYA4, EZH1, EZR, F10, F11, F11-AS1, F11R, F12, F13A1, F2RL1, F2RL3, F3, F5, F7, F8, FA2H, FAAP100, FAAP20, FAAP24,
FABP5, FABP5P3, FABP6, FABP9, FADD, FADS1, FADS2, FADS3, FAF1, FAH, FAHD1, FAHD2A, FAIM, FAIM2, FALEC, FAM107B, FAM110A, FAM111A, FAM111A-DT, FAM111B, FAM117A, FAM120B, FAM131A, FAM131C, FAM133B,
FAM135A, FAM135B, FAM13A, FAM149A, FAM149B1, FAM149DP, FAM151B, FAM151B-DT, FAM161A, FAM161B, FAM162A, FAM163A, FAM163B, FAM167A, FAM167A-AS1, FAM169A, FAM170B, FAM170B-AS1, FAM171B, FAM174A, FAM174A-DT, FAM174B, FAM174C, FAM177B, FAM178B,
FAM180B, FAM181A, FAM181A-AS1, FAM185A, FAM187A, FAM187B2P, FAM193A, FAM193B, FAM194C, FAM204A, FAM209A, FAM216A, FAM217B, FAM219A, FAM219B, FAM220A, FAM221A, FAM222A, FAM222A-AS1, FAM222B, FAM227A, FAM227B, FAM228B, FAM229B, FAM234A,
FAM240C, FAM24B, FAM3A, FAM3B, FAM3C, FAM41C, FAM47E, FAM53A, FAM53B-AS1, FAM76A, FAM76AP1, FAM76B, FAM78A, FAM81A, FAM86DP, FAM86FP, FAM86HP, FAM86JP, FAM89B, FAM8A1, FAM90A1, FAM99A, FAM9B, FAN1, FANCA,
FANCD2, FANCE, FANCG, FANCI, FANK1, FANK1-AS1, FAR2-AS1, FAR2P1, FARP1, FARP2, FARS2, FARSA, FARSA-AS1, FARSB, FAS, FASN, FASTK, FASTKD1, FASTKD2, FASTKD3, FASTKD4, FASTKD5, FAT1, FAU, FAXDC2,
FBF1, FBH1, FBLIM1, FBLN1, FBLN2, FBLN7, FBN1, FBN1-DT, FBP1, FBRS, FBRSL1, FBXL12, FBXL13, FBXL14, FBXL15, FBXL16, FBXL17, FBXL19, FBXL2, FBXL20, FBXL22, FBXL3, FBXL7, FBXL8, FBXL9P,
FBXO10, FBXO11, FBXO15, FBXO16, FBXO2, FBXO21, FBXO22, FBXO24, FBXO25, FBXO27, FBXO28, FBXO31, FBXO33, FBXO34, FBXO34-AS1, FBXO36, FBXO38, FBXO4, FBXO41, FBXO42, FBXO43, FBXO44, FBXO45, FBXO46, FBXO5,
FBXO6, FBXO7, FBXO8, FBXO9, FBXW11, FBXW2, FBXW4, FBXW5, FBXW7, FBXW8, FCAMR, FCER1A, FCER1G, FCER2, FCGR2A, FCGRT, FCHO1, FCHO2, FCHSD2, FCMR, FCRL2, FCRL3-AS1, FCRL4, FCRL5, FCRL6,
FCRLA, FCRLB, FCSK, FDFT1, FDX2, FDXACB1, FDXR, FEM1A, FEM1B, FEM1C, FEN1, FER, FER1L4, FER1L6-AS1, FERD3L, FERMT1, FERMT3, FERRY3, FES, FETUB, FFAR3, FFAR4, FGD2, FGD3, FGD4,
FGD6, FGF10, FGF17, FGF18, FGF20, FGF21, FGF9, FGFBP2, FGFR1, FGFR2, FGFR4, FGFRL1, FGGY, FGL2, FGR, FH, FHAD1, FHDC1, FHIP1A, FHIP1A-DT, FHIP1B, FHIP2B, FHIT, FHL1, FHL1P1,
FHL2, FHL3, FHOD1, FHOD3, FIBCD1, FIBP, FICD, FIG4, FIGLA, FIGN, FIGNL1, FIGNL2, FILIP1, FILIP1L, FIRRE, FIRRM, FIS1, FITM1, FITM2, FJX1, FKBP10, FKBP11, FKBP14, FKBP1A, FKBP2,
FKBP3, FKBP4, FKBP5, FKBP8, FKBP9P1, FKBPL, FLAD1, FLCN, FLI1, FLII, FLJ13224, FLJ30679, FLNA, FLNB, FLNC, FLRT3, FLT1, FLT3, FLT3LG, FLT4, FLVCR1, FLVCR1-DT, FLVCR2, FLYWCH1, FLYWCH1-AS1,
FLYWCH2, FMC1, FMC1-LUC7L2, FMN1, FMNL1, FMNL2, FMNL3, FMO1, FMO4, FMO5, FMOD, FMR1, FMR1-AS1, FN1, FN3KRP, FNBP1, FNBP4, FNDC1-AS1, FNDC11, FNDC3A, FNDC3B, FNIP1, FNIP2, FNTA, FNTB,
FO704657.1, FOLR1, FOLR2, FOLR3P1, FOS, FOSB, FOSL1, FOSL2, FOXA1, FOXG1, FOXI1, FOXJ1, FOXJ2, FOXJ3, FOXK1, FOXK2, FOXM1, FOXN1, FOXN2, FOXN3, FOXN3-AS1, FOXN4, FOXO3, FOXP1, FOXP2,
FOXP4, FOXP4-AS1, FOXRED2, FOXS1, FP325332.1, FPGS, FPGT, FPGT-TNNI3K, FPR1, FPR2, FPR3, FRA10AC1, FRAS1, FREY1, FRG1, FRG1-DT, FRG1BP, FRG1CP, FRG1HP, FRMD1, FRMD3, FRMD3-AS1, FRMD4A, FRMD4B, FRMD5,
FRMD6, FRMD8, FRMPD1, FRMPD2, FRRS1, FRS3, FRY, FRYL, FSAF1, FSCN1, FSCN2, FSCN3, FSD1, FSD2, FSIP1, FSTL3, FSTL4, FSTL5, FTCD, FTL, FTLP18, FTLP20, FTLP9, FTO, FTX,
FUBP3, FUCA1, FUNDC2, FUOM, FUS, FUT1, FUT2, FUT3, FUT5, FUT6, FUT8, FUZ, FXN, FXR1, FXYD1, FXYD2, FXYD3, FXYD5, FXYD6-AS1, FXYD7, FYB1, FYB2, FYCO1, FYN, FYRD1,
FYTTD1, FZD1, FZD10, FZD10-AS1, FZD2, FZD4-DT, FZD6, FZD9, FZR1, G2E3, G3BP1, G3BP2, G6PC3, G6PD, GAB1, GAB2, GAB3, GABARAP, GABARAPL1, GABBR1, GABBR2, GABPA, GABPB2, GABRA5, GABRA6,
GABRB2, GABRB3, GABRP, GABRR1, GABRR2, GAD1, GAD2, GADD45A, GADD45B, GADD45G, GAK, GAL, GAL3ST1, GAL3ST3, GAL3ST4, GALC, GALE, GALK1, GALK2, GALM, GALNS, GALNT1, GALNT11, GALNT14, GALNT15,
GALNT2, GALNT3, GALNT4, GALNT6, GALNT7, GALNT8, GALNT9, GALP, GALT, GAN, GANAB, GANC, GAPDH, GAPDHP22, GAPDHP57, GAPDHP62, GAPLINC, GAPT, GAREM1, GARIN2, GARIN5A, GARNL3, GARS1, GART, GAS2

Factor: TCF4 (transcription factor 4)
